PMC10197824-13046 2023 2684 MOESM2 ESM.xlsx-TCGA-Supplementary Table 7 Correlation Between SNAI3-AS1 And Ferropotsis Related Genes In TCGA And CGGA693 Databases SNAI3
Homo sapiens, Enrichr library Rummagene transcription factors

Study: PMC10197824
Set type: gene sets mined from supplementary tables of open-access papers
Resource: https://rummagene.com/

Genes (101):
ACSF2 AGPAT3 ALB ALOX12 ALOX15 ALOX5 ANGPTL7 ARRDC3 ASNS ATF3 ATF4 ATP5MC3 ATP6V1G2 AURKA BNIP3 CAPG CBR1 CBS CEBPG CXCL1 CXCL2 CXCL3 DDIT3 DDIT4 DRD4
DRD5 DUSP1 EIF2AK4 EIF2S1 ELAVL1 FTH1 FTL GABPB1 GDF15 GPT2 GPX2 GPX4 HAMP HBA1 HBA2 HERPUD1 HIC1 HMGB1 HMOX1 HNF4A HSD17B11 IL33 IL6 IREB2 JDP2
KLHL24 LRRFIP1 LURAP1L MAFG MAP3K5 MAPK14 MMP13 MT3 NCF2 NGB NNMT NOS2 OXSR1 PCK2 PLIN4 PRDX1 PSAT1 RELA RGS4 RIPK1 RPL8 RRM2 SELENOS SESN2 SETD1B
SLC1A4 SLC2A1 SLC2A12 SLC2A14 SLC2A3 SLC2A6 SLC2A8 SLC3A2 SLC7A11 SLC7A5 SP1 SRXN1 STEAP3 STMN1 TF TFAP2C TFRC TRIB3 TSC22D3 TUBE1 TXNIP TXNRD1 UBC VEGFA VLDLR
YWHAE
